ceratobranchial 1 cartilage
Danio rerio, ZFIN single-gene phenotypes, by affected structure or process

Ceratobranchial cartilage that forms between hypobranchial 1 and epibranchial 1.

Identifier: ZFA:0001520
Parent terms: is a ceratobranchial cartilage; part of pharyngeal arch 3 skeleton
Aspect: zebrafish anatomy

Genes whose perturbation gives this phenotype (14):
- pax1b (paired box 1b): (absent) WT + MO3-pax1b ZDB-PUB-200221-5
- hdac4 (histone deacetylase 4): (ossification premature) hdac4<aik3/aik3> (AB) ZDB-PUB-190116-6
- med14 (mediator complex subunit 14): (absent) med14<s231/s231> ZDB-PUB-151111-3
- kat2b (lysine acetyltransferase 2B): (decreased amount) kat2b<co1008/co1008> (AB) ZDB-PUB-181115-3
- lrp5 (low density lipoprotein receptor-related protein 5): (hypoplastic) y1Tg + MO3-lrp5 + MO4-lrp5 ZDB-PUB-150630-2; (aplastic) WT + MO3-lrp5 + MO4-lrp5 + MO4-tp53 ZDB-PUB-150630-2; (aplastic) WT + MO3-lrp5 + MO4-lrp5 ZDB-PUB-150630-2; 1 more
- acvr2aa (activin A receptor type 2Aa): (truncated) WT + MO1-acvr2aa ZDB-PUB-050701-3
- edn1 (endothelin 1): (absent) WT + MO1-edn1 + MO4-tp53 ZDB-PUB-170122-1
- itga5 (integrin subunit alpha 5): (fused with ceratobranchial 2 cartilage) itga5<b926/b926> ZDB-PUB-150327-6
- dmrt2b (doublesex and mab-3 related transcription factor 2b): (morphology) dmrt2b<ioz21/ioz21> (TU) ZDB-PUB-181021-1; (decreased size) dmrt2b<ioz21/ioz21> (TU) ZDB-PUB-181021-1; (decreased size) TU + MO3-dmrt2b ZDB-PUB-181021-1; 1 more
- pax1a (paired box 1a): (absent) WT + MO1-pax1a ZDB-PUB-200221-5
- gdf6a (growth differentiation factor 6a): (orientation ceratobranchial 1 cartilage) gdf6a<s327/s327> ZDB-PUB-100309-17; (mislocalised anteriorly) gdf6a<s327/s327> ZDB-PUB-100309-17
- kat6a (lysine acetyltransferase 6A): (malformed) WT + MO1-kat6a + MO2-kat6a + MO3-kat6a ZDB-PUB-040510-4; (malformed) kat6a<b719/b719> (AB) ZDB-PUB-040510-4
- kat2a (lysine acetyltransferase 2A): (decreased amount) kat2a<co1007/co1007> (AB) ZDB-PUB-181115-3
- chd7 (chromodomain helicase DNA binding protein 7): (decreased length) chd7<sr5/sr5> ZDB-PUB-221227-3
